BECKER
Homo sapiens, Harmonizome dataset DepMap CRISPR Gene Dependency

Link: https://depmap.org/portal/cell_line/ACH-001016
Set type: cell line
Association: gene-cell line associations by sensitivity of cell line to gene knockdown
Measurement: relative cell proliferation

Genes (882):
DMTN, CAVIN4, ATP11C, DMC1, ANKRD50, TDRP, MT4, AHI1, ZNF610, TPD52L1, KRTAP9-1, MGAT4D, STYX, OGFRL1, CD1C, CD36, BBS12, CCDC102B, MOSPD1, PLPP1, LACC1, ARHGAP6, PRDM9, PTER, C17orf78,
AGR3, CLDND2, SCN1A, APLP2, GCSAM, ALDH1L2, TFCP2L1, MS4A13, ABCB5, TASL, FMR1, IRAK3, LRRC40, LOX, DEFB112, PLSCR1, HACD3, ZNF667, DORIP1, FABP3, TLR3, HLA-DRB5, NBEAL1, IFNA5, ANKRD13A,
TBK1, BABAM2, SCIMP, TMEM237, ZNF713, ZNF714, MORN2, LUZP4, CMA1, ATP5MJ, FOCAD, MAGED2, FAM169A, FOSB, METTL9, NECTIN3, PPP1R1C, ZNF564, MS4A6E, ACSM4, ELAC1, EDARADD, NDST4, VEPH1, HEATR9,
LPGAT1, CEACAM7, ARAP2, CFAP221, ZBTB8B, ANAPC16, RNF148, ZNF232, BSX, CPO, GIPC2, G6PC3, PARP11, ZNF124, IFNA8, ASPHD2, A4GNT, BCLAF3, UGT3A2, UGT2B17, NT5C3A, CAAP1, NHLRC3, GRIK1, ANGPTL1,
TMBIM6, TRIM31, ZNF383, ZNF418, TEX12, APOC2, ZNF613, ZNF540, YIPF4, SPANXN2, PCDHA8, UBE2D1, PRKG1, MTMR8, MSMB, VN1R2, CHEK2, C8orf88, CRISP1, STX12, IFI30, MET, APBB1IP, SPMIP7, LAMB4,
NIPAL1, ZNF343, SPEM2, ZNF510, IL10, CHPF2, CCDC54, FDCSP, TMEM182, IFT88, HLA-DPB1, TRA2A, GSK3B, ATP2A1, CRYZ, ANTXR1, IQUB, RNF10, C6orf58, ANKRD23, GLT1D1, C5orf22, LTA4H, IL20, PRPSAP2,
IFT38, SKAP2, PRG3, SETDB2, CYLC1, ZNF512B, ZNF514, FMOD, ZNF804B, ARHGAP19, CYP2C9, MYL7, HESX1, PIK3R3, SGCD, HNRNPH3, EFCAB11, CFAP47, PPFIBP1, LPCAT2, TBATA, SNTN, UPF3B, HOMER1, GPR52,
TMEM68, CXorf66, MOB3B, CCDC66, UBFD1, ZNF222, BPIFC, COPS7A, PPFIBP2, STAM2, KLB, YIPF1, ZNF480, ZNF782, SCOC, CBS, CRYAB, GPR161, SLC25A25, XPA, IL31, CYP39A1, CDKL1, RFTN1, PIGB,
CCKAR, CTSC, PRSS16, ATXN3L, RABEP1, CFAP95, AP4S1, CCDC7, KPRP, COPRS, CYSLTR2, SUB1, NAIF1, SGTA, MIPOL1, CHST10, MGAT4A, MARK1, C12orf42, NANP, TBC1D9, MAP3K4, SMCO1, ACAP1, DNASE2B,
RAP1GDS1, DOK5, UBLCP1, NDRG1, GRM5, SPINK2, SCIN, ARMC12, FAM20C, CABCOCO1, UGT1A5, NPVF, CDKL5, MISO1, SNX6, ITIH2, NTAQ1, USP31, CDH13, CALB1, GABRA2, HYCC1, ZBED11, MTERF1, ZNF484,
MS4A7, CCR2, TNS4, TAF1L, PCDHB15, GPR45, PLAAT3, SLC35B4, SPX, RAMP2, MFAP3, LCORL, FRMD4B, SLFN12L, MYF6, ARHGEF33, ZBTB37, IFRD1, TIMP2, UTP14C, CDKL4, TNFSF4, TEX15, BEX5, RCN2,
DSG1, GLYAT, WFDC6, MS4A14, CRP, SLC7A13, SEC14L2, ZNF267, PYGO1, SUPT3H, CROT, COL4A6, WDR41, RBFOX3, ST3GAL2, RNASE12, GDF3, TNNI3K, ARHGDIG, PDE9A, SPINK6, ZNF780A, GCA, TREML4, CRYBA4,
GHRHR, ACAD10, RAVER2, STAU2, PDLIM2, SLC25A40, TEF, DRC8, KTN1, ERLN, YBEY, RUNDC1, KCNH8, NCAM2, PFKFB2, MAPK11, GCNT4, ZNF69, SAXO6, DAPL1, DEF6, AP4B1, TCIM, TSC22D4, ZNF530,
TAF7L, PRR11, SYNGR4, SLC46A2, CFH, CCL14, HYKK, GCK, ST8SIA5, CCDC112, ZNF585A, SPMIP4, FZD3, AKAP10, CTSA, GMEB1, GRN, WFDC13, CLDN12, NRG1, CHST9, AIG1, ZNF33B, ABRACL, HDLBP,
CYP3A5, STAT4, MS4A2, CSNK2A2, ZPBP2, RALB, LIN28B, PIWIL3, ARID5B, FCER2, ST8SIA6, DIS3L, FAM111A, CACNG2, ITSN1, IQGAP2, SGO2, DCAF6, DNAJC16, DSPP, CT83, HYAL4, ZFYVE27, ATG13, ELOA2,
AVEN, TRIQK, PPP3CB, DSEL, FAM181A, POF1B, CASKIN1, CYP4F3, CCDC40, STX8, VLDLR, ZNF345, IDS, ANKS4B, ZNF439, CDC14A, SYCP1, KIF25, TPTE2, TMEM67, GK5, NUGGC, ERBIN, CCDC30, RBIS,
CTXN2, IMPG2, ZNF556, ARFGAP3, MGMT, CIPC, ANP32A, B3GNT6, TEX9, UBE2U, ZNF844, FKBP15, NREP, ZBTB7C, IFT81, HAL, HTR2C, SGPP2, SESN3, EIF1B, LGALS3, IFI44, TOPAZ1, CCL7, SMIM8,
NHSL1, SVIP, SLC25A31, LEKR1, PHYHIPL, BPNT2, CCL1, SEMA3D, SCYL3, MYO19, RBP1, ECT2L, JMJD7, KCNA4, FCGR2B, MAK, CCT6B, TRAK1, TGFBR1, H4C7, CRACDL, TMEM53, POC1B, PKHD1, MAGEC3,
MSH4, PACSIN3, HAS2, AIDA, RTL3, CCDC88A, DCAF10, KHDC4, ZNF160, DYNLT2B, SLA2, ZNF518B, CXCL9, AKAP3, RGS13, SLC22A15, S100A9, HSPA12A, CALCR, ZNF284, RAB9A, METTL23, RMDN2, OBSL1, MAGEA1,
GABRB3, MCMDC2, TLR5, PRR5L, RADIL, MBIP, HDGFL3, MAPK8, CARNMT1, CFAP263, AHSG, SECISBP2L, OTOS, C1QL1, H3-4, SCN7A, MRPL1, IL2, SUSD4, ZNF320, FERMT3, PROK1, UBXN6, PCBD2, TPRA1,
IFI44L, DESI2, KRABD1, HENMT1, ZNF551, ZNF136, MAGI2, ANK2, PFDN4, RNF144B, ESCO2, CIMAP3, CFAP92, CHST1, N4BP2L2, CPNE8, AAK1, CCR6, KIAA0753, P4HA1, PMS1, SPINK14, VGLL2, ZAP70, CPD,
C14orf119, UBE2E2, SLC31A1, SULT6B1, PPIL3, HSPB7, GARIN1B, MSN, AZGP1, ZNF772, CAPNS2, ISYNA1, FAM91A1, SERPINB10, GBP7, ZG16, PLEK, SMCR8, PGC, TRIM14, WBP2, HEXIM2, PCDHGA9, OARD1, COCH,
BCAP29, JKAMP, PCDHB14, TGFB2, HOXC6, RRP36, PIAS3, CATSPERE, PRKCSH, TCP11L2, CFI, LYRM7, UGT2B7, EIF4G3, HORMAD2, AEN, HPS5, ADGRG3, ZNF503, KLF1, ENOPH1, STX3, EFHC2, RFPL2, ZNF114,
CPPED1, ABHD17B, IL22RA1, GAB1, DHRS7C, ATAD5, CD59, PAPOLA, ZNF684, CSN3, NAP1L4, ERCC6L, STMN4, GJA4, ZFP57, SSR3, ANKRA2, FAM217B, PLEKHO1, ZNF727, INHBB, NOXRED1, ZNF112, TRIM71, SKIC2,
COX19, FBXO34, ZNF22, YY1AP1, PRKAR2A, PEBP4, GLRX2, KCNH3, KRTAP5-5, TTC12, TMOD2, CASP3, NECAB1, LIN9, SUMF1, SAR1A, G3BP1, SP8, SCGB1D4, ACSM3, CRIPT, KIFAP3, LMNA, SCAF1, DBF4B,
ZNF711, AP5M1, KCNA2, TMCO5A, RNPEP, OTUD4, PRPSAP1, LTN1, HOXD10, MAGEB4, RDM1, NDFIP1, LSP1, TM2D1, DDX43, MS4A15, UGT1A10, MRPL30, VAMP4, YIPF2, YBX2, TMED6, MRPL44, BSCL2, MCUB,
ITGAX, HCCS, AHSA1, EXOC6B, TOGARAM2, REL, NFIX, APOL1, CCDC43, PPP1R13B, TMEM14B, RNF128, SPINK4, TNFRSF10D, EDF1, CEACAM6, KIF3A, MROH9, ZNF334, STARD6, SCN8A, DDX53, ABCB4, MCF2L2, RRH,
ZNF23, CSGALNACT2, WDR44, CPAP, MOK, NAGPA, SULT1C3, TFPI, CNTD1, ANGPT1, THUMPD2, CETN3, SLC25A2, CCDC152, ARMCX1, IL2RA, MAPK1IP1L, LBH, ZNF28, ACOT12, STC1, GRB10, KIF20B, RALGPS1, XKR9,
DKK4, SPANXN4, ZDHHC5, ZNF230, FNBP1L, DENND2C, KIF3B, CCDC91, CSTB, SACS, ANK3, CRYBA1, AP1M1, SPMIP5, HCFC1R1, SMO, ELAVL1, SIGLEC12, PPIB, ATP5PO, CSTF2T, POLN, NR2F1, PATL2, RABGAP1L,
MPC2, AOAH, STEAP2, ENPP5, GLTPD2, HOXB9, LPXN, PER2, ATP6V0D2, CEP55, AP4E1, API5, ADAM9, ALDH9A1, ERMARD, CA3, SAA4, RHEBL1, CASD1, HMGB4, KRTAP29-1, ZFHX2, CCDC17, PCDHA4, KPNA5,
C1orf174, CCR7, GOPC, ITGA8, CDCA7L, MAGEB3, KRTAP13-4, SOX2, EFEMP1, BEND6, ZNF749, KRT73, ZNF614, BTBD3, PTCH1, ACER2, ZNF582, DIRAS3, ATPAF1, TLK1, MPP7, BRK1, EMCN, KCTD11, ARMC5,
LRRC8C, MIMS1, SCARF1, EFNB2, SERPINI1, MAMDC2, DQX1, KCNA10, RPL22L1, NEFM, WNT5A, S100A12, SOST, RAB5C, TSFM, RPS6KA3, SEMA4G, RUNDC3A, ZBTB40, DDR2, AEBP1, KRT10, CPXCR1, RNASE1, ZNF286A,
ZNF280D, CYLD, QDPR, ANKRD62, PCDHGB1, TEFM, THBS3, SLC25A45, DSC3, ALG6, GZMM, LIPT1, SPATA9, ZNF474, CCNB2, GNAT1, ZNF726, PCMT1, ADCY6, PCDHGC4, ROCK1, GLYATL1, KRTAP19-8, RGS11, NKX1-2,
CWF19L1, DEFB1, TTC23L, PRADC1, ZNF728, SEC22C, PRKRIP1, NCOR1, SLC38A6, PUM1, PCDHA2, NAXD, TCEAL1, BLOC1S6, APOBEC1, CEP295, ERCC6, XRCC4, FASTKD4, IL20RB, PRRX2, FAM217A, C5orf52, BMP5, SLC39A13,
PRSS48, TYW5, BET1, G6PD, ABCA6, ZFP62, CYP2B6, POGLUT2, CLGN, PTPRS, MCHR1, EIF2AK2, EPB41, CAMK1D, H6PD, VPS33B, MAP2K4, ANGPTL7, MARCKSL1, ZBED8L, SPZ1, KBTBD12, KCNK4, NPM2, TMEM217,
TMEM126A, BTG4, MRPS33, TRDN, AIMP1, KDM3A, MKNK2
